5'-deoxyribose-5-phosphate lyase activity
Mus musculus, Gene Ontology annotations

Catalysis of the reaction: a 5'-end 2'-deoxyribose-2'-deoxyribonucleotide-DNA = (2E,4S)-4-hydroxypenten-2-al-5-phosphate + a 5'-end 5'-phospho-2'-deoxyribonucleoside-DNA + H+.

Identifier: GO:0051575
Synonyms: 5'-deoxyribose phosphate activity
Parent terms: is a carbon-oxygen lyase activity; is a catalytic activity, acting on DNA
Aspect: molecular function
Evidence codes: IEA electronic annotation; ISO sequence orthology; ISS sequence or structural similarity

Genes annotated directly (4):
- Xrcc5 (X-ray repair complementing 5): contributes to, ISS; IEA; ISO
- Xrcc6 (X-ray repair cross complementing 6): enables, ISS; ISO
- Hmga1 (high mobility group AT-hook 1): enables, ISO
- Hmga2 (high mobility group AT-hook 2): enables, ISS; ISO

Genes annotated directly: enables, ISS; IEA; ISO (4):
- Polb (polymerase (DNA directed), beta)
- Polg (polymerase (DNA directed), gamma)
- Poll (polymerase (DNA directed), lambda)
- Polq (polymerase (DNA directed), theta)
